Intrinsic component of Golgi membrane
Homo sapiens, Enrichr library Jensen COMPARTMENTS

Set type: proteins located in a subcellular compartment
Resource: http://compartments.jensenlab.org/

Genes (60):
CSGALNACT2, ENTPD4, LARGE1, QSOX2, CUX1, ST8SIA6, ST8SIA3, SYT4, LOC100507003, ST8SIA2, SYS1, IER3IP1, TVP23A, CHST2, SLC39A13, ST8SIA4, CHST5, ZDHHC9, ST3GAL5, GALNT2, MFNG, QSOX1, ACER3, TBC1D20, B3GNT1,
CHST12, CSGALNACT1, TVP23C, ST6GALNAC2, SGMS1, YIF1B, CHST4, PCSK7, ST8SIA5, ST3GAL6, SGMS2, ST3GAL2, UNC50, ST3GAL3, ST3GAL1, MAN1C1, SLC35B3, LFNG, ACER2, A4GALT, GOLGA7, SAMD8, STEAP2, B4GALNT2, YIF1A,
ST6GAL1, B4GALNT1, ST8SIA1, TEX261, RER1, SLC35B4, SLC35B2, UBIAD1, SLC35B1, ST3GAL4
